sensitive to amphotericin B
Schizosaccharomyces pombe, PomBase single-locus phenotype annotations

A phenotype observed in the vegetative growth phase of the life cycle in which cells show increased sensitivity to amphotericin B. Cells stop growing (and may die) at a concentration of amphotericin B that allows wild type cells to grow.

Identifier: FYPO:0002642
Synonyms: hypersensitive to amphotericin B; sensitive to amphotericin B during vegetative growth
Parent terms: is a increased sensitivity to chemical during vegetative growth

Genes whose perturbation gives this phenotype (77):
- aah3 (GPI-anchored glycosyl hydrolase family 13 protein): aah3delta (deletion, cell growth assay) PMID:22252817
- amo1 (nuclear rim protein Amo1): amo1delta (deletion, cell growth assay) PMID:22252817
- apl3 (AP-2 adaptor complex subunit Alp3): apl3delta (deletion, cell growth assay) PMID:22252817
- apm1 (AP-1 complex subunit mu): apm1delta (deletion, cell growth assay) PMID:22252817
- atg1802 (phosphatidylinositol-3,5-bisphosphate binding protein Atg1802): atg1802delta (deletion, cell growth assay) PMID:22252817
- atg4 (Atg8 deconjugator Atg4): atg4delta (deletion, cell growth assay) PMID:22252817
- ath1 (ataxin-2-like protein): ath1delta (deletion, cell growth assay) PMID:23738021
- caf1 (CCR4-NOT core DEDD family RNase subunit Caf1): caf1delta (deletion, cell growth assay) PMID:23738021
- cbp1 (ARS-binding protein Cbp1): cbp1delta (deletion, cell growth assay) PMID:23738021
- ccq1 (shelterin complex HEAT repeat subunit Ccq1): ccq1delta (deletion, cell growth assay) PMID:23738021
- ccr4 (CCR4-Not complex subunit Ccr4): ccr4delta (deletion, cell growth assay) PMID:22252817; ccr4delta (deletion, cell growth assay) PMID:23738021
- cdt2 (WD repeat protein Cdt2): cdt2delta (deletion, cell growth assay) PMID:22252817; cdt2delta (deletion, cell growth assay) PMID:23738021
- cip2 (RNA-binding protein Cip2): cip2delta (deletion, cell growth assay) PMID:22252817
- coq12 (NADH-dependent flavin oxidoreductase): coq12delta (deletion, cell growth assay) PMID:22252817
- cph1 (Clr6 histone deacetylase-associated PHD protein-1 Cph1): cph1delta (deletion, cell growth assay) PMID:22252817
- ctp1 (CtIP family endonuclease): ctp1delta (deletion, cell growth assay) PMID:22252817
- ddb1 (protein Ddb1): ddb1delta (deletion, cell growth assay) PMID:22252817
- did4 (ESCRT-III subunit protein DID4): did4delta (deletion, cell growth assay) PMID:29856841
- dot2 (ESCRT-II subunit protein Dot2): dot2delta (deletion, cell growth assay) PMID:29856841
- dre4 (splicing-associated factor Dre4): dre4delta (deletion, cell growth assay) PMID:23738021
- elp1 (elongator subunit Iki3): elp1delta (deletion, cell growth assay) PMID:22252817
- end4 (clathrin adaptor End4): end4delta (deletion, cell growth assay) PMID:22252817
- ent3 (ENTH/VHS domain-containing protein Ent3): ent3delta (deletion, cell growth assay) PMID:22252817
- fbh1 (DNA helicase I, ubiquitin ligase F-box adaptor Fbh1): fbh1delta (deletion, cell growth assay) PMID:23738021
- gga22 (adaptin): gga22delta (deletion, cell growth assay) PMID:22252817
- hap2 (Ino80 complex subunit): hap2delta (deletion, cell growth assay) PMID:23738021
- irc6 (recombination protein Irc6): irc6delta (deletion, cell growth assay) PMID:22252817
- iws1 (transcription elongation factor complex subunit Iws1): iws1delta (deletion, cell growth assay) PMID:22252817
- lsd1 (histone demethylase SWIRM1): lsd1delta (deletion, cell growth assay) PMID:22252817
- ltc1 (sterol transfer protein Ltc1): ltc1delta (deletion, cell growth assay) PMID:32320462; ltc1-TMdelta (partial_amino_acid_deletion, Not assayed or wild type, cell growth assay) PMID:32320462; ltc1-StARTdelta (partial_amino_acid_deletion, Not assayed or wild type, cell growth assay) PMID:32320462; 1 more
- ltc2 (BAR and PH domain-containing protein): ltc2delta (deletion, cell growth assay) PMID:32320462
- mms1 (E3 ubiquitin ligase complex subunit Mms1): mms1delta (deletion, cell growth assay) PMID:23738021
- ogm1 (ER membrane protein O-mannosyltransferase Ogm1): ogm1delta (deletion, cell growth assay) PMID:23738021
- pab1 (serine/threonine protein phosphatase PP2A regulatory subunit B-55 Pab1): pab1delta (deletion, cell growth assay) PMID:23738021
- pal1 (protein Pal1): pal1delta (deletion, cell growth assay) PMID:22252817
- pdc2 (topoisomerase II-associated deadenylation-dependent mRNA-decapping factor): pdc2delta (deletion, cell growth assay) PMID:23738021
- pds5 (sister chromatid cohesion factor Pds5): pds5delta (deletion, cell growth assay) PMID:22252817
- pek1 (MAP kinase kinase Pek1): pek1delta (deletion, cell growth assay) PMID:23738021
- pmk1 (MAP kinase Pmk1): pmk1delta (deletion, cell growth assay) PMID:23738021
- pms1 (MutL family mismatch-repair protein Pms1): pms1delta (deletion, cell growth assay) PMID:23738021
- png1 (chromatin modification-related protein): png1delta (deletion, cell growth assay) PMID:23738021
- prw1 (histone chaperone, Clr6 and Rpd3L complex subunit Prw1): prw1delta (deletion, cell growth assay) PMID:23738021
- pub1 (HECT-type ubiquitin-protein ligase E3 Pub1): pub1delta (deletion, cell growth assay) PMID:22252817
- pvg2 (Golgi 4,6-pyruvylated galactose (PvGal) residue biosynthesis protein Pvg2): pvg2delta (deletion, cell growth assay) PMID:23738021
- rad51 (RecA family recombinase RAD51): rad51delta (deletion, cell growth assay) PMID:22252817; rad51delta (deletion, cell growth assay) PMID:23738021
- rad54 (DNA repair protein): rad54delta (deletion, cell growth assay) PMID:22252817; rad54delta (deletion, cell growth assay) PMID:23738021
- raf2 (CLRC ubiquitin ligase complex subunit Raf2): raf2delta (deletion, cell growth assay) PMID:23738021
- rep2 (transcriptional activator MBF subunit Rep2): rep2delta (deletion, cell growth assay) PMID:22252817
- rga8 (putatiRho-type GTPase-activating protein Rga8): rga8delta (deletion, cell growth assay) PMID:23738021
- rgf1 (RhoGEF family guanine nucleotide exchange factor Rgf1): rgf1delta (deletion, cell growth assay) PMID:23738021
- rho2 (Rho family GTPase Rho2): rho2delta (deletion, cell growth assay) PMID:22252817; rho2delta (deletion, cell growth assay) PMID:23738021
- rhp6 (ubiquitin-conjugating enzyme E2 2): rhp6delta (deletion, cell growth assay) PMID:23738021
- rpl1101 (60S ribosomal protein uL5): rpl1101delta (deletion, cell growth assay) PMID:22252817
- rpl15 (60S ribosomal protein eL15): rpl15delta (deletion, cell growth assay) PMID:23738021
- rpl1702 (60S ribosomal protein uL22): rpl1702delta (deletion, cell growth assay) PMID:23738021
- rpl2001 (60S ribosomal protein eL20): rpl2001delta (deletion, cell growth assay) PMID:22252817; rpl2001delta (deletion, cell growth assay) PMID:23738021
- rpl4301 (60S ribosomal protein eL43): rpl4301delta (deletion, cell growth assay) PMID:23738021
- rtr1 (RNA polymerase II CTD phosphatase Rtr1): rtr1delta (deletion, cell growth assay) PMID:23738021
- rtt106 (histone H3.3 H4 heterotetramer chaperone Rtt106): rtt106delta (deletion, cell growth assay) PMID:23738021
- sft2 (transport protein Sft2): sft2delta (deletion, cell growth assay) PMID:22252817
- SPOM_SPAC1805.14 (uncharacterized protein): SPAC1805.14delta (deletion, cell growth assay) PMID:22252817
- SPOM_SPAC4G8.08 (mitochondrial iron ion transporter): mrs4delta (deletion, cell growth assay) PMID:22252817
- SPOM_SPCC825.01 (ATP-binding cassette protein): SPCC825.01delta (deletion, cell growth assay) PMID:23738021
- tif310 (translation initiation factor eIF3j (p35)): tif310delta (deletion, cell growth assay) PMID:23738021
- trm112 (methyltransferase complex regulatory subunit Trm112): trm112delta (deletion, cell growth assay) PMID:23738021
- trp1322 (TRP-like ion channel protein): trp1322delta (deletion, cell growth assay) PMID:23738021
- trt1 (telomerase reverse transcriptase Trt1): trt1delta (deletion, cell growth assay) PMID:23738021
- tup12 (transcriptional corepressor Tup12): tup12delta (deletion, cell growth assay) PMID:23738021
- tyw1 (wybutosine biosynthesis protein Tyw1): tyw1delta (deletion, cell growth assay) PMID:23738021
- utp502 (ribonucleoprotein complex protein Utp502): utp502delta (deletion, cell growth assay) PMID:23738021
- vps20 (ESCRT-III subunit protein VPS20): vps20delta (deletion, cell growth assay) PMID:29856841
- vps25 (ESCRT-II subunit protein VPS25): vps25delta (deletion, cell growth assay) PMID:29856841
- vps32 (ESCRT-III subunit protein Vps32): vps32delta (deletion, cell growth assay) PMID:29856841
- vps36 (ESCRT-II subunit protein VPS36): vps36delta (deletion, cell growth assay) PMID:29856841
- vps45 (vacuolar sorting protein Vps45): vps45delta (deletion, cell growth assay) PMID:22252817
- yar1 (ribosome biogenesis protein Yar1): yar1delta (deletion, cell growth assay) PMID:23738021
- ypa1 (type 2A protein phosphatase regulator): ypa1delta (deletion, cell growth assay) PMID:22252817
